Gene set: protein kinase regulator activity (GO:0019887)
Species: Caenorhabditis elegans
Database: WormEnrichr library GO Molecular Function AutoRIF Predicted zscore
Set type: genes predicted for the term from their co-expression with genes already linked to it

Genes (200):
afd-1, ama-1, anoh-2, apa-2, attf-3, B0511.12, baz-2, bet-1, bet-2, bltp-2, bug-1, C06B8.7, C52B9.8, cam-1, cbp-1, cdh-1, cdh-3, cdh-4, ceh-44, chd-3, chd-7, che-3, cip-2A, cls-3, cnk-1,
cnt-2, coh-1, cpt-1, crb-1, csk-1, daf-1, daf-19, daf-2, daf-3, daf-4, ddr-1, ddr-2, din-1, dip-2, dlg-1, dpy-21, dpy-22, dpy-27, dpy-28, dys-1, ebax-1, efn-4, egl-27, elks-1, F07C6.4,
F26F12.3, F39C12.1, F46H5.4, F54C8.6, fmi-1, fmil-1, fnip-2, fzr-1, gck-4, gei-4, gei-8, gex-2, gldi-3, gogo-1, grdn-1, grk-1, hecd-1, hmp-1, hmp-2, hmr-1, jac-1, jmjd-2, K09F5.6, K10C3.4, lat-1,
ldb-1, let-418, let-526, let-711, let-765, lgl-1, lin-13, lin-36, lin-59, lrk-1, lron-11, lrp-2, lst-6, M01B12.4, M02E1.1, mab-20, maco-1, madd-2, magi-1, mbk-2, mel-11, mep-1, mig-38, miz-1, mrck-1,
mtm-3, mtm-5, myrf-2, ncam-1, ncx-3, nhl-2, nhl-3, nhr-20, nlr-1, nsy-1, nurf-1, ogt-1, pac-1, pbrm-1, phkb-1, pis-1, pkn-1, plx-1, plx-2, pop-1, pqe-1, pqn-41, pqn-65, pqn-80, pqn-87,
prp-8, ptp-3, R04E5.8, rbc-1, rbc-2, rbr-2, rga-9, rig-4, rin-1, rpi-2, rpm-1, sam-10, sax-2, sax-3, sax-7, scd-1, sdc-3, sea-2, set-16, set-19, sma-1, sma-9, smk-1, snrp-200, snx-27,
sop-2, sor-1, spat-3, spc-1, src-1, ssl-1, sup-17, sup-26, sup-37, sur-2, swsn-7, syd-2, syg-1, syg-2, T24B8.7, tam-1, ten-1, tftc-1, toca-1, tol-1, tres-1, trpp-9, trr-1, tsct-2, ubr-5,
unc-16, unc-26, unc-33, unc-34, unc-40, unc-44, unc-70, unc-71, unc-73, unc-84, vab-1, vps-50, W03G11.4, wdfy-3, wnk-1, xpo-1, Y32H12A.8, Y39G10AR.11, Y50D7A.8, Y64G10A.7, Y75B8A.6, Y79H2A.3, zag-1, zfp-1, zoo-1
